# mammary gland lobule development

Organism: Mus musculus
Source: Gene Ontology annotations
Aspect: biological process
Evidence codes: IMP mutant phenotype

The progression of the mammary gland lobule over time, from its formation to the mature structure. A mammary gland lobule is a small rounded projection of the mammary gland.

Genes annotated directly (1):
- Foxb1 (forkhead box B1): involved in, IMP PMID:11170346

Further genes annotated to more specific terms (21):
- Agap2 (ArfGAP with GTPase domain, ankyrin repeat and PH domain 2)
- Ar (androgen receptor)
- Areg (amphiregulin)
- Ccnd1 (cyclin D1)
- Chuk (conserved helix-loop-helix ubiquitous kinase)
- Ddr1 (discoidin domain receptor family, member 1)
- Egf (epidermal growth factor)
- Erbb4 (erb-b2 receptor tyrosine kinase 4)
- Esr1 (estrogen receptor 1 (alpha))
- Foxf1 (forkhead box F1)
- Hif1a (hypoxia inducible factor 1, alpha subunit)
- Hoxa5 (homeobox A5)
- Id2 (inhibitor of DNA binding 2)
- Phb2 (prohibitin 2)
- Prlr (prolactin receptor)
- Socs2 (suppressor of cytokine signaling 2)
- Tgfa (transforming growth factor alpha)
- Tnfrsf11a (tumor necrosis factor receptor superfamily, member 11a, NFKB activator)
- Tnfsf11 (tumor necrosis factor (ligand) superfamily, member 11)
- Tph1 (tryptophan hydroxylase 1)
- Vegfa (vascular endothelial growth factor A)

Identifier: GO:0061377
Parent terms: is a animal gross anatomical part developmental process; part of mammary gland development
Child terms with annotated genes: mammary gland alveolus development (22)
